GO term: response to rapamycin
Species: Arabidopsis thaliana
Database: Gene Ontology annotations
Description: Any process that results in a change in state or activity of a cell or an organism (in terms of movement, secretion, enzyme production, gene expression, etc.) as a result of a rapamycin stimulus.
Identifier: GO:1901355
Parent terms: is a response to ether; is a response to alcohol; is a response to ketone; is a response to nitrogen compound
Aspect: biological process
Evidence codes: IDA direct assay

Genes annotated directly (1):
- TOR (target of rapamycin): involved in, IDA PMID:27479935

Shown not to apply (1):
- TOR : involved in, IDA PMID:23963679
